Organism: Rattus norvegicus
Source: Alliance of Genome Resources disease annotations
Evidence codes: IEA electronic annotation

Associated genes (1):
- Gpnmb (glycoprotein nmb): implicated via orthology, IEA based on GPNMB (Hsa)

Disease: primary localized cutaneous amyloidosis 3
A primary cutaneous amyloidosis that is characterized by deposits of keratinocyte-derived amyloid in the skin and that has material basis in homozygous or compound heterozygous mutation in the GPNMB gene on chromosome 7p15. Onset occurs before puberty and involves macular or reticulate hyperpigmentation admixed with symmetrically distributed guttate hypopigmented and hyperpigmented lesions.
Identifier: DOID:0080932
Synonyms: ACD; amyloidosis cutis dyschromica; GPNMB-related condition; PLCA3
Parent terms: is a primary cutaneous amyloidosis
